Structure: oocyte (part 2 of 2)
Species: Mus musculus
Database: Alliance of Genome Resources curated wild-type expression
Identifier: EMAPA:31025
Parent terms: is a meiotic germ cell of ovary; part of ovigerous cord
Child terms with annotated genes: oocyte of secondary follicle (53); oocyte of atretic follicle (3); primary oocyte (350); secondary oocyte (569); oocyte of antral follicle (35)
Aspect: anatomical structure
Further genes annotated only to more specific terms: 434

Genes expressed here, continued:
- Ubc: (TS28, RT-PCR) PMID:21690297
- Ssrp1: (TS28, RT-PCR) PMID:20412781
- Ldlr: (TS28, RT-PCR) PMID:18351675
- Nr2e3: (TS28, RT-PCR) PMID:20412781
- Ptprv: (TS28, RNA in situ) PMID:8951793
- Thap7: (TS28, RT-PCR) PMID:20412781
- Plxna2: (TS28, RT-PCR) PMID:20412781
- H1f8: (TS28, immunohistochemistry) PMID:11171391; (TS28, western) PMID:11171391; 3 more
- L3mbtl1: (TS28, immunohistochemistry) PMID:27081692
- Mrtfa: (TS28, RT-PCR) PMID:20412781
- H1f3: (TS28, RT-PCR) PMID:9499577
- Ezr: (TS28, western) PMID:11180962
- Zfp704: (TS28, RT-PCR) PMID:20412781
- Ablim2: (TS28, RT-PCR) PMID:20412781
- Arid5b: (TS28, RT-PCR) PMID:20412781
- Baz1b: (TS28, RT-PCR) PMID:20412781
- Tbx3: (TS28, RT-PCR) PMID:20412781
- Zfp566: (TS28, RT-PCR) PMID:20412781
- Serpinb6b: (TS28, RT-PCR) PMID:16175637
- Camkk1: (TS28, RT-PCR) PMID:19776387
- Pcsk7: (TS28, RT-PCR) PMID:16163737
- Bcl2: (TS28, RT-PCR) PMID:21248291; (TS28, RT-PCR) PMID:10377054; 3 more
- Cited4: (TS28, RT-PCR) PMID:20412781
- Ubtf: (TS28, RT-PCR) PMID:20412781
- Zfp516: (TS28, RT-PCR) PMID:20412781
- Zmiz2: (TS28, RT-PCR) PMID:20412781
- Trps1: (TS28, RT-PCR) PMID:20412781
- Kdm4c: (TS28, RT-PCR) PMID:20412781
- Snai1: (TS28, immunohistochemistry) PMID:25092544; (TS28, RT-PCR) PMID:20412781
- Wnt1: (TS28, RT-PCR) PMID:18351675; (TS28, immunohistochemistry) PMID:18351675
- Bnc2: (TS28, RT-PCR) PMID:20412781
- Gtf3c5: (TS28, RT-PCR) PMID:20412781
- Ebf3: (TS28, RT-PCR) PMID:20412781
- Dvl1: (TS28, RT-PCR) PMID:17005174; (TS28, RT-PCR) PMID:18351675; 2 more
- Rfx1: (TS28, RT-PCR) PMID:20412781
- Nle1: (TS28, RT-PCR) PMID:12383505
- Tardbp (TAR DNA binding protein): (TS28, knock-in reporter) PMID:20040602
- Tfam: (TS28, RT-PCR) PMID:20412781
- Mir1a-1: (TS28, RT-PCR) PMID:23571754
- Tead2: (TS28, RT-PCR) PMID:9169843; (TS28, RT-PCR) PMID:20412781
- Mta3: (TS28, RT-PCR) PMID:20412781
- Hoxa3: (TS28, RT-PCR) PMID:21567651
- Cic: (TS28, RT-PCR) PMID:20412781
- Nusap1: (TS28, immunohistochemistry) PMID:20807801
- Omt2a: (TS28, RNA in situ) PMID:8608859
- Mapk7: (TS28, RT-PCR) PMID:15305288
- Camk2a: (TS28, immunohistochemistry) PMID:18351675
- Camk4: (TS28, RT-PCR) PMID:19776387
- Gsk3b: (TS28, immunohistochemistry) PMID:18351675; (TS28, western) PMID:16941690
- Rpa2: (TS24, immunohistochemistry) PMID:31256246
- Cxadr: (TS28, RT-PCR) PMID:27226313
- Mrps25: (TS28, RT-PCR)
- Trim60: (TS28, RT-PCR) PMID:11424210
- Clcn6: (TS28, RT-PCR) PMID:23115349
- Zfp512 (zinc finger protein 512): (TS28, RT-PCR) PMID:20412781
- H2ac1 (H2A clustered histone 1): (TS28, RT-PCR) PMID:24506885
- Mapk8: (TS25, immunohistochemistry) PMID:27013242; (TS27, immunohistochemistry) PMID:27013242; 3 more
- Atxn1: (TS28, RT-PCR) PMID:20412781
- Phf20l1: (TS28, RT-PCR) PMID:20412781
- Arfgap2: (TS28, RT-PCR) PMID:20412781
- Tead4: (TS28, RT-PCR) PMID:17913785
- Zfp638: (TS28, RT-PCR) PMID:20412781
- Clcn5: (TS28, RT-PCR) PMID:23115349
- Fzd1: (TS28, immunohistochemistry) PMID:18351675; (TS28, RT-PCR) PMID:18351675
- Gapdh: (TS28, RT-PCR) PMID:18448678
- Pcsk4: (TS28, RT-PCR) PMID:16163737
- Tfe3: (TS28, RT-PCR) PMID:20412781
- Foxh1: (TS28, immunohistochemistry) PMID:27432806
- Isl2: (TS28, RT-PCR) PMID:20412781
- Fgf17: (TS28, RT-PCR) PMID:16470835
- Rbm10: (TS28, RT-PCR) PMID:20412781
- Kdm5c: (TS28, RT-PCR) PMID:20412781
- Surf6: (TS28, immunohistochemistry) PMID:16855206
- Plcg1: (TS28, RT-PCR) PMID:20412781
- Zfp277: (TS28, RT-PCR) PMID:20412781
- Mbnl2: (TS28, RT-PCR) PMID:20412781
- Eif2s1: (TS28, RT-PCR) PMID:9746750; (TS28, western) PMID:18996085
- Trit1: (TS28, RT-PCR)
- Sp4 (trans-acting transcription factor 4): (TS28, RT-PCR) PMID:20412781
- Mrpl44: (TS28, RT-PCR); (TS28, RT-PCR) PMID:32376682
- Foxk1: (TS28, RT-PCR) PMID:20412781
- Nfat5: (TS28, RT-PCR) PMID:20412781
- Peg3 (paternally expressed 3): (TS28, RT-PCR) PMID:20412781
- Cbx1: (TS28, RT-PCR) PMID:7579889
- Gtf3a: (TS28, RT-PCR) PMID:20412781
- Igf2bp1: (TS28, immunohistochemistry) PMID:16049158
- Mef2d: (TS28, RT-PCR) PMID:20412781
- Junb: (TS28, RT-PCR) PMID:20412781
- Pls3: (TS28, immunohistochemistry) PMID:2686960
- Zmat2: (TS28, RT-PCR) PMID:20412781
- Fbxo43: (TS28, RT-PCR) PMID:16456547
- Pdlim5: (TS28, RT-PCR) PMID:20412781
- Abtb2: (TS28, RT-PCR) PMID:20412781
- Sertad2: (TS28, RT-PCR) PMID:20412781
- Btbd7: (TS28, RT-PCR) PMID:20412781
- Bmp6: (TS28, RNA in situ) PMID:2481605
- Zfp979: (TS28, RT-PCR) PMID:20412781
- Mok (MOK protein kinase): (TS28, RNA in situ)
- Nfya: (TS28, RT-PCR) PMID:20412781
- Nr2c1: (TS28, RT-PCR) PMID:20412781
- Cdk12: (TS28, immunohistochemistry) PMID:26658019
- Limd1 (LIM domains containing 1): (TS28, RT-PCR) PMID:20412781
- Rfx5 (regulatory factor X, 5 (influences HLA class II expression)): (TS28, RT-PCR) PMID:20412781
- Zxdc: (TS28, RT-PCR) PMID:20412781
- Clcn3: (TS28, RT-PCR) PMID:23115349
- Eif4e: (TS28, RT-PCR) PMID:9746750; (TS28, western) PMID:34013332
- Dnmt3a: (TS28, RT-PCR) PMID:23293288; (TS28, RT-PCR) PMID:15634679
- Pabpn1l: (TS28, RT-PCR) PMID:15083517; (TS28, RT-PCR) PMID:38057116
- Zbtb17: (TS28, RT-PCR) PMID:20412781
- Kat7: (TS28, RT-PCR) PMID:20412781
- Tacc2: (TS28, RT-PCR) PMID:15237213
- Kat2a (K(lysine) acetyltransferase 2A): (TS28, RT-PCR) PMID:20412781
- Tsc22d4 (Tsc22 domain family, member 4): (TS28, RT-PCR) PMID:20412781
- Lepr: (TS28, immunohistochemistry) PMID:9464852
- Adrb3: (TS28, RT-PCR) PMID:15791602
- Astl: (TS28, RT-PCR) PMID:15087446; (TS28, RNA in situ) PMID:15087446
- Cphx1: (TS28, RNA in situ) PMID:16596637; (TS28, RNA in situ) PMID:17567914; 2 more
- Bach1: (TS28, RT-PCR) PMID:20412781
- Clcnkb (chloride channel, voltage-sensitive Kb): (TS28, RT-PCR) PMID:23115349
- Rps6ka1 (ribosomal protein S6 kinase A1): (TS28, RT-PCR) PMID:15305288
- Zfp7 (zinc finger protein 7): (TS28, RT-PCR) PMID:20412781
- Sycp2l: (TS26, immunohistochemistry) PMID:26362258
- Nr3c1: (TS28, RT-PCR) PMID:20412781
- Zfp296: (TS28, RT-PCR) PMID:20412781
- Abcb1b: (TS28, RNA in situ) PMID:7903262
- Ibtk: (TS28, RT-PCR) PMID:20412781
- Usp16: (TS28, immunohistochemistry) PMID:35640597
- 1700013H16Rik: (TS28, immunohistochemistry) PMID:21451147
- Zfp42: (TS28, RT-PCR) PMID:22897771; (TS28, immunohistochemistry) PMID:22897771
- Mir16-2: (TS28, RT-PCR) PMID:22203953
- Phf21a: (TS28, RT-PCR) PMID:20412781
- Kat6b: (TS28, RT-PCR) PMID:20412781
- Bbs7: (TS28, RNA in situ) PMID:19539053; (TS28, RT-PCR) PMID:19539053
- Zfp871: (TS28, RT-PCR) PMID:20412781
- Folr1: (TS28, western) PMID:27122634; (TS28, immunohistochemistry) PMID:27122634; 1 more
- Apobec1: (TS28, RT-PCR) PMID:15448152
- Zfp513: (TS28, RT-PCR) PMID:20412781
- Egr2: (TS27, immunohistochemistry) PMID:35639639
- Elk1: (TS28, RT-PCR) PMID:20412781
- Mir196b: (TS28, RT-PCR) PMID:22203953
- Cxxc1: (TS28, immunohistochemistry) PMID:32094118; (TS28, RT-PCR) PMID:20412781
- Dppa5a: (TS28, RT-PCR) PMID:8123591; (TS28, RT-PCR) PMID:12466296; 1 more
- Mier2: (TS28, RT-PCR) PMID:20412781
- Zbtb33: (TS28, RT-PCR) PMID:20412781
- Gnai2: (TS28, immunohistochemistry) PMID:26062014
- Gata4: (TS28, RNA in situ) PMID:9231805; (TS28, RT-PCR) PMID:20412781
- Cited1: (TS28, RT-PCR) PMID:20412781
- Ugcg (UDP-glucose ceramide glucosyltransferase): (TS28, knock-in reporter) PMID:12417405
- Fbxo5: (TS28, RT-PCR) PMID:16456547
- Grn: (TS28, immunohistochemistry) PMID:10625564
- Slc16a7: (TS28, RT-PCR) PMID:18385447
- Rptor: (TS28, western) PMID:33052068
- Sirt3: (TS28, RT-PCR) PMID:20644252
- Nr6a1: (TS28, knock-in reporter) PMID:19164181; (TS28, RT-PCR) PMID:20412781
- Zc3h13 (zinc finger CCCH type containing 13): (TS28, RT-PCR) PMID:20412781
- Kdm4b: (TS28, RT-PCR) PMID:20412781; (TS28, RT-PCR) PMID:19696013
- Zscan20: (TS28, RT-PCR) PMID:20412781
- Npas2: (TS28, RT-PCR) PMID:20412781
- Zfp654: (TS28, RT-PCR) PMID:20412781
- Ing1: (TS28, RT-PCR) PMID:20412781; (TS28, RT-PCR) PMID:15237213
- Etv5: (TS28, RT-PCR) PMID:20412781
- Bbx (bobby sox HMG box containing): (TS28, RT-PCR) PMID:20412781
- Mir135a-2 (microRNA 135a-2): (TS28, RT-PCR) PMID:22132158
- H1f4: (TS28, RT-PCR) PMID:9499577
- Srf: (TS28, RT-PCR) PMID:20412781
- Snai2: (TS27, immunohistochemistry) PMID:25092544; (TS28, immunohistochemistry) PMID:25092544
- Ahr (aryl-hydrocarbon receptor): (TS28, RT-PCR) PMID:7570597; (TS28, RT-PCR) PMID:20412781
- Rictor: (TS28, western) PMID:33052068
- Nelfa: (TS28, immunohistochemistry) PMID:31932739
- Ppara: (TS28, RT-PCR) PMID:19531609; (TS28, RT-PCR) PMID:20412781
- Zfp677: (TS28, RT-PCR) PMID:20412781
- Fbl (fibrillarin): (TS28, immunohistochemistry) PMID:16855206
- Akt1 (Akt serine/threonine kinase 1): (TS28, western) PMID:33052068
- Zmat3: (TS28, RT-PCR) PMID:20412781
- Rhox13: (TS22, immunohistochemistry) PMID:22190708; (TS23, immunohistochemistry) PMID:22190708
- H2bc1: (TS28, RT-PCR) PMID:24506885
- Lsr: (TS28, RT-PCR) PMID:20412781
- Ggn: (TS28, RT-PCR) PMID:23451117
- Snapc4: (TS28, RT-PCR) PMID:20412781
- Isca1: (TS28, RT-PCR)
- Sltm: (TS28, RT-PCR) PMID:20412781
- Iqgap1: (TS28, immunohistochemistry) PMID:14516655; (TS28, RT-PCR) PMID:14516655
- Bcl2l2: (TS28, RT-PCR) PMID:10377054
- Cpeb1: (TS28, RT-PCR) PMID:15237213
- Zfp423 (zinc finger protein 423): (TS28, RT-PCR) PMID:20412781
- Nfatc1: (TS28, immunohistochemistry) PMID:18351675; (TS28, RT-PCR) PMID:20412781
- Snapc2: (TS28, RT-PCR)
- Wnt7b: (TS28, immunohistochemistry) PMID:18351675; (TS28, RT-PCR) PMID:18351675
- Mir135a-1: (TS28, RT-PCR) PMID:22132158
- Atad2: (TS28, RT-PCR) PMID:20412781
- Hsf2 (heat shock factor 2): (TS28, RT-PCR) PMID:21690297
- Ror2 (receptor tyrosine kinase-like orphan receptor 2): (TS28, RT-PCR) PMID:18351675
- Pias2: (TS28, RT-PCR) PMID:20412781
- Hnrnpm: (TS23, immunohistochemistry) PMID:41680151; (TS28, immunohistochemistry) PMID:41680151; 3 more
- Esr1: (TS28, RT-PCR) PMID:20412781; (TS28, RT-PCR) PMID:10426580; 1 more
- Stat1: (TS28, RT-PCR) PMID:20412781
- Zfp41: (TS28, RT-PCR) PMID:20412781
- Tet3: (TS28, RT-PCR) PMID:21321204
- Tfdp2: (TS28, RT-PCR) PMID:20412781
- Tgif2: (TS28, RT-PCR) PMID:20412781
- Zmynd8: (TS28, RT-PCR) PMID:20412781
- Ctdsp2: (TS28, RT-PCR) PMID:20412781
- Casp7 (caspase 7): (TS28, RT-PCR) PMID:10377054
- Mesp2: (TS28, RT-PCR) PMID:20412781
- Srebf1: (TS28, RT-PCR) PMID:20412781
- Mir721: (TS28, RT-PCR) PMID:18729214
- Brd4: (TS28, RT-PCR) PMID:20412781
- Fgf18: (TS28, RT-PCR) PMID:16470835
- Aqp6: (TS28, RT-PCR) PMID:11066060
- Zdhhc20: (TS28, RT-PCR) PMID:20412781
- Smad4: (TS28, RT-PCR) PMID:20412781
- Zfp280b: (TS28, RT-PCR) PMID:20412781
- Mllt10: (TS28, RT-PCR) PMID:20412781
- Htr1d (5-hydroxytryptamine (serotonin) receptor 1D): (TS28, RNA in situ) PMID:15521710
- Tox3: (TS28, RT-PCR) PMID:20412781
- Zfp750: (TS28, RT-PCR) PMID:20412781
- Hspbap1: (TS28, RT-PCR) PMID:20412781
- Cebpd: (TS28, immunohistochemistry) PMID:18351675
- Atf7: (TS28, RT-PCR) PMID:20412781
- Mrpl22: (TS28, RT-PCR); (TS28, RT-PCR) PMID:32376682
- Zcchc14: (TS28, RT-PCR) PMID:20412781
- Obox5: (TS28, RT-PCR) PMID:20412781
- Mterf3: (TS28, RT-PCR) PMID:20412781
- Zbtb35: (TS28, RT-PCR) PMID:20412781
- Tut7: (TS28, RT-PCR) PMID:20412781
- Gab1: (TS28, RT-PCR) PMID:30154213
- Nlrp4g: (TS28, RNA in situ) PMID:23751860; (TS28, immunohistochemistry) PMID:23751860
- E2f1: (TS28, RT-PCR) PMID:20412781; (TS28, RT-PCR) PMID:21519154
- Carm1: (TS28, RT-PCR) PMID:17215844
- Nfe2l2: (TS28, RT-PCR) PMID:20412781
- Adh5: (TS28, RT-PCR) PMID:12128098
- Tmem184a: (TS28, immunohistochemistry) PMID:18321981
- Lrrc17: (TS28, RNA in situ) PMID:19539053; (TS28, RT-PCR) PMID:19539053
- Zfp160: (TS28, RT-PCR) PMID:20412781
- Aqp7: (TS28, RT-PCR) PMID:11066060; (TS28, RT-PCR) PMID:10788316
- Ppp1r10: (TS28, RT-PCR) PMID:20412781
- Phf20: (TS28, RT-PCR) PMID:20412781
- Fxyd2: (TS28, RT-PCR) PMID:9396759
- Tcf7: (TS28, RT-PCR) PMID:20412781
- Zfp386 (zinc finger protein 386 (Kruppel-like)): (TS28, RT-PCR) PMID:20412781
- Mbd3: (TS28, RT-PCR) PMID:17708683; (TS28, immunohistochemistry) PMID:17708683
- Zfp60: (TS28, RT-PCR) PMID:20412781
- Tle3: (TS28, RT-PCR) PMID:20412781
- Erf: (TS28, RT-PCR) PMID:20412781
- Ntrk2: (TS28, RNA in situ) PMID:14507777; (TS27, immunohistochemistry) PMID:14507777
- Ncoa2: (TS28, RT-PCR) PMID:20412781; (TS28, RT-PCR) PMID:19539053; 1 more
- Zfpl1: (TS28, RT-PCR) PMID:20412781
- Sf1: (TS28, RT-PCR) PMID:20412781
- Pknox1 (Pbx/knotted 1 homeobox): (TS28, RT-PCR) PMID:20412781
- Cdc5l: (TS28, RT-PCR) PMID:20412781
- Xpo1: (TS28, RT-PCR) PMID:15237213; (TS28, immunohistochemistry) PMID:15237213; 1 more
- Sirt4: (TS28, RT-PCR) PMID:20644252
- Zfp397: (TS28, RT-PCR) PMID:20412781
- Myt1: (TS28, RT-PCR) PMID:20412781
- Sall4: (TS28, RT-PCR) PMID:20412781
- Gtf2a1l: (TS28, RNA in situ) PMID:16412700
- Parp12: (TS28, RT-PCR) PMID:20412781
- Pogz: (TS28, RT-PCR) PMID:20412781
- Pls1: (TS28, immunohistochemistry) PMID:2686960
- Zfp260: (TS28, RT-PCR) PMID:20412781
- Mir145a: (TS28, RT-PCR) PMID:22203953
- Cenpf: (TS28, immunohistochemistry) PMID:10373470
- Gmeb1: (TS28, RT-PCR) PMID:20412781
- Riok1: (TS28, RT-PCR)
- Zfp35: (TS28, RT-PCR) PMID:20412781
- Nfyc: (TS28, RT-PCR) PMID:20412781
- Sod2: (TS28, RT-PCR) PMID:10421798
- Ppp3ca: (TS28, RT-PCR) PMID:21690297
- Ncoa1: (TS28, RT-PCR) PMID:20412781
- Ciz1: (TS28, RT-PCR) PMID:20412781
- Uhrf2: (TS28, RT-PCR) PMID:20412781
- Sgo2a: (TS28, RT-PCR) PMID:21690297
- Tsc22d1: (TS28, RT-PCR) PMID:20412781
- Sars1: (TS28, RT-PCR)
- Zfp790: (TS28, RT-PCR) PMID:20412781
- Brd8 (bromodomain containing 8): (TS28, RT-PCR) PMID:20412781
- Btbd9: (TS28, RT-PCR) PMID:20412781
- Mtpap: (TS28, RT-PCR)
- Sohlh2: (TS27, RNA in situ) PMID:16765102; (TS28, RT-PCR) PMID:20412781; 3 more
- Zfp352: (TS28, RT-PCR) PMID:11424210
- Unc5c: (TS28, RT-PCR) PMID:19539053
- Gtf2ird1: (TS28, RT-PCR) PMID:14678824
- Jarid2 (jumonji and AT-rich interaction domain containing 2): (TS28, RT-PCR) PMID:20412781
- Nfyb: (TS28, RT-PCR) PMID:20412781
- Zdhhc2: (TS28, RT-PCR) PMID:20412781
- Gata3: (TS28, RT-PCR) PMID:20412781
- Runx2: (TS28, RT-PCR) PMID:20412781
- Sart1: (TS28, RT-PCR) PMID:20412781
- Rnf24 (ring finger protein 24): (TS28, RNA in situ) PMID:19539053; (TS28, RT-PCR) PMID:19539053
- Jag1: (TS28, RT-PCR) PMID:15465494
- Ing5: (TS28, RT-PCR) PMID:20412781
- Lpp: (TS28, RT-PCR) PMID:20412781
- Rab23: (TS28, RT-PCR) PMID:19539053; (TS28, RNA in situ) PMID:19539053
- Mybl2: (TS28, RT-PCR) PMID:20412781
- Dppa3: (TS28, RT-PCR) PMID:21321204; (TS28, immunohistochemistry) PMID:15939376; 1 more
- Cdc42: (TS28, RT-PCR) PMID:14516655
- Slc39a6: (TS28, immunohistochemistry) PMID:25143461; (TS28, RT-PCR) PMID:25143461
- Usf1: (TS28, RT-PCR) PMID:20412781
- Prr14: (TS28, RT-PCR) PMID:20412781
- Rif1: (TS28, RT-PCR) PMID:20412781
- Hivep1: (TS28, RT-PCR) PMID:20412781
- Mllt6: (TS28, RT-PCR) PMID:20412781
- Mrps18c: (TS28, RT-PCR); (TS28, RT-PCR) PMID:32376682
- Zfp36: (TS28, RT-PCR) PMID:20412781
- Zfp459: (TS28, RT-PCR) PMID:20412781
- Zfp944: (TS28, RT-PCR) PMID:20412781
- Hbp1: (TS28, RT-PCR) PMID:20412781
- Zp4-ps: (TS28, RT-PCR) PMID:17015433
- Tfap4 (transcription factor AP4): (TS28, RT-PCR) PMID:20412781
- Tfcp2: (TS28, RT-PCR) PMID:20412781
- Casp3: (TS28, RT-PCR) PMID:10377054
- Ggnbp2: (TS28, RT-PCR) PMID:20412781
- Nobox: (TS28, RT-PCR) PMID:20412781
- Dicer1: (TS28, RT-PCR) PMID:24209619; (TS28, western) PMID:24209619
- Usf2 (upstream transcription factor 2): (TS28, RT-PCR) PMID:20412781
- Zfp956: (TS28, RT-PCR) PMID:20412781
- Mrpl3: (TS28, RT-PCR) PMID:32376682; (TS28, RT-PCR)
- Mrps22: (TS28, RT-PCR) PMID:32376682; (TS28, RT-PCR)
- Nlrp5 (NLR family, pyrin domain containing 5): (TS28, RT-PCR) PMID:17015433; (TS28, RT-PCR) PMID:18057100; 4 more
- Rab11a (RAB11A, member RAS oncogene family): (TS28, RT-PCR)
- Rbpj: (TS28, RT-PCR) PMID:15465494
- Furin: (TS28, RT-PCR) PMID:16163737
- Zc3h6: (TS28, RT-PCR) PMID:20412781
- AA465934: (TS28, RT-PCR) PMID:12383505
- Gsc: (TS28, RT-PCR) PMID:20412781
- Dvl3: (TS28, RT-PCR) PMID:17005174; (TS28, RT-PCR) PMID:18351675; 1 more
- Kcnh2: (TS28, RT-PCR) PMID:14668215; (TS28, western) PMID:14668215
- Zdhhc12: (TS28, RT-PCR) PMID:20412781
- Dvl2: (TS28, immunohistochemistry) PMID:18351675; (TS28, RT-PCR) PMID:17005174; 2 more
- Elavl1: (TS28, immunohistochemistry) PMID:15237213; (TS28, RT-PCR) PMID:15237213
- Ubtfl1: (TS28, RT-PCR) PMID:19915186
- Tbx4: (TS28, RT-PCR) PMID:20412781
- Dek: (TS28, RT-PCR) PMID:20412781
- Stat5a: (TS28, RT-PCR) PMID:20412781
- Slc39a10: (TS28, RT-PCR) PMID:25143461; (TS28, RT-PCR) PMID:19539053; 2 more
- Pms1: (TS28, RT-PCR) PMID:20412781
- Dtx2: (TS28, RT-PCR) PMID:15465494
- Brpf1: (TS28, RT-PCR) PMID:20412781
- Cdh1: (TS28, immunohistochemistry) PMID:27013242; (TS27, immunohistochemistry) PMID:27013242; 2 more
- Dzip1: (TS28, RT-PCR) PMID:20412781
- Kbtbd3: (TS28, RT-PCR) PMID:20412781
- Zbtb48: (TS28, RT-PCR) PMID:20412781
- Zmym2 (zinc finger, MYM-type 2): (TS28, RT-PCR) PMID:20412781
- Fbxw16 (F-box and WD-40 domain protein 16): (TS28, RT-PCR) PMID:12493692
- Bcl2l1: (TS28, RT-PCR) PMID:20412781; (TS28, RT-PCR) PMID:10377054
- Nlrp9b: (TS28, immunohistochemistry) PMID:26411641
- Ipo5: (TS28, immunohistochemistry) PMID:26399853
- Zfp113 (zinc finger protein 113): (TS28, RT-PCR) PMID:20412781
- Abt1: (TS28, RT-PCR) PMID:20412781
- Fgf22: (TS28, RT-PCR) PMID:16470835
- Zfp445: (TS28, RT-PCR) PMID:20412781
- Gdf9: (TS28, immunohistochemistry) PMID:23769843
- Skil: (TS28, RT-PCR) PMID:20412781
- Zkscan17: (TS28, RT-PCR) PMID:20412781
- Cpt2: (TS28, RT-PCR) PMID:15237209
- Bysl: (TS28, RT-PCR) PMID:17242206
- Max (Max protein): (TS28, RT-PCR) PMID:20412781
- Ilf2: (TS28, immunohistochemistry) PMID:11804788
- Mef2a: (TS28, RT-PCR) PMID:20412781
- Casp2: (TS28, RT-PCR) PMID:10377054
- Kdm5a (lysine demethylase 5A): (TS28, RT-PCR) PMID:20412781
- Zp2: (TS28, RT-PCR) PMID:8344459; (TS27, RT-PCR) PMID:8344459
- Daam1: (TS28, RT-PCR) PMID:18351675
- Ube2q1: (TS28, RT-PCR) PMID:23108111
- Fshr: (TS28, RT-PCR) PMID:11226072
- Tbx19: (TS28, RT-PCR) PMID:20412781
- Pxn: (TS28, RT-PCR) PMID:20412781
- Rbm26: (TS28, RT-PCR) PMID:20412781
- Unk: (TS28, RT-PCR) PMID:20412781
- Chrac1 (chromatin accessibility complex 1): (TS28, RT-PCR) PMID:20412781
- Aqp3: (TS28, RT-PCR) PMID:11066060; (TS28, RT-PCR) PMID:10788316
- Phf8 (PHD finger protein 8): (TS28, RT-PCR) PMID:20412781
- Adar: (TS28, RT-PCR) PMID:23571754
- Smad3: (TS28, RT-PCR) PMID:20412781
- Ppm1b: (TS28, immunohistochemistry) PMID:17499977
- Stmn2: (TS28, RT-PCR) PMID:1438949
- B4gat1: (TS28, RT-PCR)
- Sparc: (TS28, RNA in situ) PMID:2440898
- Umodl1: (TS28, RT-PCR) PMID:12493692
- Khdrbs1: (TS28, immunohistochemistry) PMID:18321792
- Bub1b: (TS28, RT-PCR) PMID:21690297
- Bak1: (TS28, RT-PCR) PMID:10377054
- Pou2f2: (TS28, RT-PCR) PMID:20412781
- Meg3: (TS28, RT-PCR) PMID:12682775
- Sp3: (TS28, RT-PCR) PMID:20412781
- Zfp523: (TS28, RT-PCR) PMID:20412781
- Mbnl1: (TS28, RT-PCR) PMID:20412781
- Polr1h: (TS28, RT-PCR) PMID:20412781
- Mnt: (TS28, RT-PCR) PMID:20412781
- Grhl2: (TS28, RT-PCR) PMID:20412781
- Ablim1: (TS28, RT-PCR) PMID:20412781
- Zfp553: (TS28, RT-PCR) PMID:20412781
- Zfp367: (TS28, RT-PCR) PMID:20412781
- Lhcgr: (TS28, RT-PCR) PMID:11226072
- Zfp52: (TS28, RT-PCR) PMID:20412781
- Sox13: (TS28, RT-PCR) PMID:20412781
- Zdhhc3: (TS28, RT-PCR) PMID:20412781
- Limk2: (TS28, RT-PCR) PMID:20412781
- Klf4: (TS28, RT-PCR) PMID:20412781
- Ldb1: (TS28, RT-PCR) PMID:20412781
- Bax: (TS28, RT-PCR) PMID:9723184; (TS28, RT-PCR) PMID:10377054
- Arid3a: (TS28, RT-PCR) PMID:20412781
- Atf6b: (TS28, RT-PCR) PMID:20412781
- Ric8a: (TS28, immunohistochemistry) PMID:26062014
- Zfp68: (TS28, RT-PCR) PMID:20412781
- Mlh1: (TS25, immunohistochemistry) PMID:30949703; (TS25, immunohistochemistry) PMID:31453335; 2 more
- Ube2m: (TS28, RT-PCR)
- Wnt9b: (TS28, RT-PCR) PMID:18351675
- Slc7a5: (TS28, RT-PCR) PMID:19193433
- Ppia: (TS28, RT-PCR) PMID:28663368; (TS28, RT-PCR) PMID:20644252
- Dsc2: (TS28, RT-PCR) PMID:7536656
- Slc19a1: (TS28, western) PMID:27122634; (TS28, RT-PCR) PMID:23904512
- Slc39a8: (TS28, RT-PCR) PMID:25143461
- Hoxb9: (TS28, RT-PCR) PMID:21567651
- Stag2: (TS28, RT-PCR) PMID:21690297
- Acin1: (TS28, RT-PCR) PMID:20412781
- Zfp326: (TS28, RT-PCR) PMID:20412781
- Arnt: (TS28, RT-PCR) PMID:20412781
- Btg4: (TS28, RT-PCR) PMID:10995567; (TS28, RT-PCR) PMID:15237213
- Plag1: (TS28, RT-PCR) PMID:20412781
- Zfp111: (TS28, RT-PCR) PMID:20412781
- Mta2: (TS28, RT-PCR) PMID:20412781
- H1f0: (TS28, RT-PCR) PMID:9499577
- Eif2ak4: (TS28, RT-PCR) PMID:18996085; (TS28, western) PMID:18996085
- Nfkbia (nuclear factor of kappa light polypeptide gene enhancer in B cells inhibitor, alpha): (TS28, RT-PCR) PMID:20412781
- Qa2: (TS28, immunohistochemistry) PMID:9764360
- Sox15: (TS28, RT-PCR) PMID:20412781
- Zdhhc4 (zinc finger, DHHC domain containing 4): (TS28, RT-PCR) PMID:20412781
- Smarca4: (TS28, RT-PCR) PMID:14678824
- Vps35: (TS28, northern) PMID:8678978; (TS28, RT-PCR) PMID:8678978
- Zfp759: (TS28, RT-PCR) PMID:20412781
- Zfp593: (TS28, RT-PCR) PMID:20412781
- Ocln: (TS28, RT-PCR) PMID:10648241; (TS28, western) PMID:10648241
- Tex19.1: (TS28, RNA in situ) PMID:22447323
- Vcp: (TS28, RT-PCR) PMID:30476006; (TS28, immunohistochemistry) PMID:30476006; 1 more
- Hmgxb4: (TS28, RT-PCR) PMID:20412781
- Sarnp: (TS28, RT-PCR) PMID:20412781
- Pml: (TS28, RT-PCR) PMID:20412781
- Deaf1: (TS28, RT-PCR) PMID:20412781
- Zfp157: (TS28, RT-PCR) PMID:20412781
- Tgif1: (TS28, RT-PCR) PMID:20412781
- Zfp101: (TS28, RT-PCR) PMID:20412781
- Tcf20: (TS28, RT-PCR) PMID:20412781
- Dkk2: (TS28, immunohistochemistry) PMID:18351675
- Obox3: (TS28, RT-PCR) PMID:20412781; (TS28, RNA in situ) PMID:12204267
- Casp1: (TS28, RT-PCR) PMID:10377054
- Brd2: (TS28, RT-PCR) PMID:20412781; (TS28, RNA in situ) PMID:9811568
- Pgm2: (TS28, RT-PCR) PMID:8948440
- Ppp3cb: (TS28, RT-PCR) PMID:21690297
- Crip2: (TS28, RT-PCR) PMID:20412781
- Hspb1: (TS28, immunohistochemistry) PMID:11774370; (TS28, RT-PCR) PMID:11774370
- Aqp5: (TS28, RT-PCR) PMID:11066060
- Klhl26: (TS28, RT-PCR) PMID:20412781
- Elavl2: (TS28, RT-PCR) PMID:15237213; (TS28, RT-PCR) PMID:19539053; 2 more
- Zfp292: (TS28, RT-PCR) PMID:20412781
- Serbp1: (TS28, RT-PCR) PMID:23894536; (TS28, immunohistochemistry) PMID:23894536
- Baz2a (bromodomain adjacent to zinc finger domain, 2A): (TS28, RT-PCR) PMID:20412781
- Ccdc59: (TS28, RT-PCR)
- Jag2: (TS28, RT-PCR) PMID:15465494
- Ddx4: (TS27, immunohistochemistry) PMID:32094118; (TS27, immunohistochemistry) PMID:17189423; 26 more
- Etv3: (TS28, RT-PCR) PMID:20412781
- St14: (TS28, RT-PCR) PMID:15848395
- Ikzf5: (TS28, RT-PCR) PMID:20412781
- Leng9: (TS28, RT-PCR) PMID:20412781
- Zfp653: (TS28, RT-PCR) PMID:20412781
- Atp2b1: (TS28, RT-PCR)
- Gtf2i: (TS28, RT-PCR) PMID:20412781; (TS28, RT-PCR) PMID:14678824
- Yap1: (TS28, immunohistochemistry) PMID:26985001
- Nufip1: (TS28, RT-PCR) PMID:20412781
- Ybx2: (TS28, western) PMID:11566752; (TS27, immunohistochemistry) PMID:29329290
- Zbtb8b: (TS28, RT-PCR) PMID:20412781
- Zfp212 (Zinc finger protein 212): (TS28, RT-PCR) PMID:20412781
- Chdh: (TS28, RT-PCR) PMID:28663368
- Pcsk5: (TS28, RT-PCR) PMID:16163737
- Ccnb1: (TS28, RNA in situ) PMID:1280449
- Satb2 (special AT-rich sequence binding protein 2): (TS28, RT-PCR) PMID:20412781
- Clock: (TS28, RT-PCR) PMID:20412781
- Jak2: (TS25, immunohistochemistry) PMID:29242197; (TS27, immunohistochemistry) PMID:29242197
- Kpna3: (TS28, RT-PCR) PMID:21479251
- Zkscan14: (TS28, RT-PCR) PMID:20412781
- Slc2a12: (TS28, RT-PCR) PMID:15465484
- Ctdsp1: (TS28, RT-PCR) PMID:20412781
- Eif2b2: (TS28, RT-PCR) PMID:20412781
- Setd1a: (TS28, RT-PCR) PMID:24550110
- Zhx3: (TS28, RT-PCR) PMID:20412781
- Smarcb1: (TS28, RT-PCR) PMID:20412781
- Obox6: (TS28, RT-PCR) PMID:17676645
- Rps6kb1: (TS28, western) PMID:33052068
- Mir125a (microRNA 125a): (TS28, RT-PCR) PMID:18729214
- Atf1: (TS28, RT-PCR) PMID:20412781; (TS28, RT-PCR) PMID:19776387
- Prim1: (TS28, RT-PCR)
- Nfkb2: (TS28, RT-PCR) PMID:20412781
- Mtor: (TS28, immunohistochemistry) PMID:34013332; (TS28, western) PMID:33052068
- Zfp710: (TS28, RT-PCR) PMID:20412781
- Kdm8: (TS28, RT-PCR) PMID:20412781
- Nlrp14: (TS28, RT-PCR) PMID:17015433
- Pmpcb: (TS28, RT-PCR)
- Lrp4: (TS28, RNA in situ) PMID:16434236
- Rnf114: (TS28, RT-PCR) PMID:20412781
- Pax6: (TS28, RT-PCR) PMID:20412781
- Mir151: (TS28, RT-PCR) PMID:23571754
- Rps6ka2: (TS28, RT-PCR) PMID:15305288
- Tfap2b: (TS28, RT-PCR) PMID:16672719
- Rogdi: (TS28, RT-PCR) PMID:20412781
- Csrp2: (TS28, RT-PCR) PMID:20412781
- Zbtb41: (TS28, RT-PCR) PMID:20412781
- Hnrnpl: (TS28, RT-PCR) PMID:37148985
- Snd1 (staphylococcal nuclease and tudor domain containing 1): (TS28, RT-PCR) PMID:23571754; (TS28, immunohistochemistry) PMID:23571754
- Cox5a: (TS28, RT-PCR) PMID:16291927
- Zeb1: (TS28, RT-PCR) PMID:20412781
- Etv6: (TS28, RT-PCR) PMID:20412781
- Nr1d2: (TS28, RT-PCR) PMID:20412781
- Lig3: (TS28, RT-PCR) PMID:12383505
- Mkrn2: (TS28, RT-PCR) PMID:20412781
- Xbp1: (TS28, RT-PCR) PMID:20412781
- Klf10: (TS28, RT-PCR) PMID:20412781
- Irf3: (TS28, RT-PCR) PMID:20412781
- Zfp87: (TS28, RT-PCR) PMID:20412781
- Zfhx3: (TS28, RT-PCR) PMID:20412781
- Dbr1: (TS28, RT-PCR)
- Fzd2: (TS28, RT-PCR) PMID:18351675
- Pdcd10: (TS27, immunohistochemistry) PMID:26386873; (TS28, immunohistochemistry) PMID:26386873
- Hdac2: (TS28, immunohistochemistry) PMID:18501342; (TS28, western) PMID:18501342; 1 more
- Mtf2 (metal response element binding transcription factor 2): (TS28, RT-PCR) PMID:20412781
- Pcsk6: (TS28, RT-PCR) PMID:16163737
- Foxo1 (forkhead box O1): (TS28, RT-PCR) PMID:20412781
- Zfp473: (TS28, RT-PCR) PMID:20412781
- Exoc2: (TS28, RT-PCR); (TS28, RT-PCR) PMID:20412781
- Elof1: (TS28, RT-PCR)
- Prpf4b: (TS28, RT-PCR)
- Zfp740: (TS28, RT-PCR) PMID:20412781
- Zfp74: (TS28, RT-PCR) PMID:20412781
- Mcrs1: (TS28, RT-PCR)
- Zscan21: (TS28, RT-PCR) PMID:20412781
- Npm1: (TS28, immunohistochemistry) PMID:16855206
- Gcm2: (TS28, RT-PCR) PMID:20412781
- Atf2: (TS28, RT-PCR) PMID:20412781
- Lrp6: (TS28, immunohistochemistry) PMID:18351675; (TS28, RT-PCR) PMID:18351675
- Msh4: (TS28, RT-PCR) PMID:21690297
- Krabd3: (TS28, RT-PCR) PMID:20412781
- Hoxd1: (TS28, RT-PCR) PMID:21567651
- Id1: (TS28, RT-PCR) PMID:20412781
- Khdc3: (TS28, western) PMID:18057100; (TS28, RT-PCR) PMID:18057100; 2 more
- Rad51d: (TS28, RT-PCR) PMID:12383505; (TS28, RT-PCR) PMID:21690297
- Srcap: (TS28, RT-PCR) PMID:20412781
- Tex11 (testis expressed gene 11): (TS28, RT-PCR) PMID:21690297
- Eri1: (TS28, RT-PCR) PMID:20412781
- Slc30a4: (TS28, RT-PCR) PMID:25143461
- Clcn2: (TS28, RT-PCR) PMID:23115349
- Phf1: (TS28, RT-PCR) PMID:20412781
- Tfap2c (transcription factor AP-2, gamma): (TS28, RT-PCR) PMID:20412781; (TS28, RT-PCR) PMID:16672719
- Zfp318: (TS28, RT-PCR) PMID:20412781
- Zfp687: (TS28, RT-PCR) PMID:20412781
- Klf17: (TS28, RT-PCR) PMID:20412781
- Tbp: (TS28, RNA in situ) PMID:16412700; (TS28, immunohistochemistry) PMID:10490658; 2 more
- Hmg20b (high mobility group 20B): (TS28, RT-PCR) PMID:20412781
- Pdpk1: (TS28, western) PMID:33052068
- Cdc25b: (TS28, RNA in situ) PMID:7601309; (TS28, RNA in situ) PMID:7635051
- Smarca1 (SNF2 related chromatin remodeling ATPase 1): (TS28, RNA in situ) PMID:11359880
- Tfcp2l1: (TS28, RT-PCR) PMID:20412781
- Clcn7 (chloride channel, voltage-sensitive 7): (TS28, RT-PCR) PMID:23115349
- Phf23: (TS28, RT-PCR) PMID:20412781
- Hmga2: (TS28, RT-PCR) PMID:20412781
- Irf8: (TS28, RT-PCR) PMID:20412781
- Aldh2: (TS28, RT-PCR) PMID:12128098
- Ep300: (TS28, immunohistochemistry) PMID:18351675
- Zfp507: (TS28, RT-PCR) PMID:20412781
- Nfkb1: (TS28, RT-PCR) PMID:20412781
- Nlrp4f: (TS28, RT-PCR) PMID:17015433; (TS28, RT-PCR) PMID:31575650; 1 more
- Nfe2l1: (TS28, RT-PCR) PMID:20412781
- Slc16a3: (TS28, RT-PCR) PMID:18385447
- Zfp788 (zinc finger protein 788): (TS28, RT-PCR) PMID:20412781
- Foxn2: (TS28, RT-PCR) PMID:20412781
- Glis1: (TS28, RT-PCR) PMID:20412781
- Thap11: (TS28, immunohistochemistry) PMID:18585351
- Zbtb21: (TS28, RT-PCR) PMID:20412781
- Lims1: (TS28, RT-PCR) PMID:20412781
- Jmjd6: (TS28, RT-PCR) PMID:20412781
- Zdhhc7: (TS28, RT-PCR) PMID:20412781
- Wnt16: (TS28, RT-PCR) PMID:18351675
- Gtsf1l: (TS28, RT-PCR) PMID:17919994
- Hormad1: (TS22, immunohistochemistry) PMID:21079677; (TS28, RNA in situ) PMID:15567723; 2 more
- Itga2b: (TS28, RT-PCR) PMID:9291578
- Msh3 (mutS homolog 3): (TS28, RT-PCR) PMID:21690297
- Dnmt1: (TS28, RT-PCR) PMID:15634679; (TS28, RT-PCR) PMID:20412781; 2 more
- Pbx2: (TS28, RT-PCR) PMID:20412781
- Zp3: (TS28, RT-PCR) PMID:23353788
- Mkx: (TS28, RT-PCR) PMID:20412781
- Kpna6: (TS28, RT-PCR) PMID:21479251
- Cdc25a: (TS28, RNA in situ) PMID:7635051
- Nlrp2: (TS28, immunohistochemistry) PMID:22295082; (TS28, RT-PCR) PMID:22295082; 1 more
- Ddx6 (DEAD-box helicase 6): (TS28, RT-PCR) PMID:9883581; (TS28, northern) PMID:9883581
- Serpinb6a: (TS28, RT-PCR) PMID:16175637
- Smarcd2: (TS28, RT-PCR) PMID:20412781
- Lmo4: (TS28, RT-PCR) PMID:20412781
- Mbd1: (TS28, RT-PCR) PMID:20412781
- Pou2f1: (TS28, RT-PCR) PMID:20412781
- Mepce: (TS28, RT-PCR)
- Hhex: (TS28, RT-PCR) PMID:20412781
- Noc4l: (TS28, RT-PCR) PMID:28012024
- Zfp33b: (TS28, RT-PCR) PMID:20412781
- Mafk: (TS28, RT-PCR) PMID:20412781
- Cux2: (TS28, RT-PCR) PMID:20412781
- Gcna: (TS26, immunohistochemistry) PMID:35639639; (TS27, immunohistochemistry) PMID:35639639; 1 more
- Zc3h15: (TS28, RT-PCR) PMID:20412781
- Zup1: (TS28, RT-PCR) PMID:20412781
- Cops8: (TS28, immunohistochemistry) PMID:15237213
- Zfp37: (TS28, RT-PCR) PMID:20412781
- Zfp775: (TS28, RT-PCR) PMID:20412781
